Organism: Homo sapiens
Source: miEAA, miRWalk GO mature

microRNAs (41):
hsa-miR-320a-3p, hsa-miR-19b-3p, hsa-miR-128-3p, hsa-miR-24-3p, hsa-miR-877-3p, hsa-miR-106a-5p, hsa-miR-100-5p, hsa-miR-92a-3p, hsa-miR-7-5p, hsa-miR-937-3p, hsa-miR-326, hsa-miR-29c-3p, hsa-miR-193b-3p, hsa-miR-941, hsa-let-7b-5p, hsa-miR-30c-5p, hsa-miR-130b-3p, hsa-miR-30b-5p, hsa-miR-296-3p, hsa-miR-346, hsa-miR-124-3p, hsa-miR-1229-3p, hsa-miR-26b-5p, hsa-miR-155-5p, hsa-miR-23b-3p,
hsa-miR-18a-5p, hsa-miR-21-5p, hsa-miR-760, hsa-miR-3200-3p, hsa-miR-93-5p, hsa-let-7c-5p, hsa-let-7e-5p, hsa-miR-222-3p, hsa-miR-615-3p, hsa-miR-16-5p, hsa-miR-26a-5p, hsa-miR-335-5p, hsa-miR-186-5p, hsa-miR-103a-3p, hsa-let-7g-5p, hsa-miR-149-5p

microRNA set: GO0080008 cul4 ring ubiquitin ligase complex
